# Fyn (FYN proto-oncogene, Src family tyrosine kinase)

Organism: Rattus norvegicus
Source: PTMsigDB
Category: kinase substrate sites curated by PhosphoSitePlus

Substrates and sites (5):
- Add2 (adducin 2): Y489
- Cdk5 (cyclin-dependent kinase 5): Y15
- Crmp1 (collapsin response mediator protein 1): Y504
- Igf2bp1 (insulin-like growth factor 2 mRNA binding protein 1): Y396
- Nphs1 (NPHS1 adhesion molecule, nephrin): Y1153
